# peptide amidation

Organism: Sus scrofa
Source: Gene Ontology annotations
Aspect: biological process
Evidence codes: IEA electronic annotation

The posttranslational conversion of C-terminal glycine-extended peptides to C-terminal alpha-amidated peptides. Occurs to over half of all peptide hormones to give bioactive peptides. This is a two step process catalyzed by a peptidyl-glycine alpha-hydroxylating monooxygenase and a peptidyl-alpha-hydroxyglycine alpha-amidating lyase. In some organisms, this process is catalyzed by two separate enzymes, whereas in higher organisms, one polypeptide catalyzes both reactions.

Genes annotated directly (1):
- PAM (peptidylglycine alpha-amidating monooxygenase): involved in, IEA

Identifier: GO:0001519
Parent terms: is a peptide modification
